# ZNF76 (zinc finger protein 76)

Organism: Homo sapiens
Source: ChEA3 tissue library, liver
Content: genes co-expressed with the factor in samples of this tissue

Co-expressed genes (300):
CLK2, IFFO1, HDAC10, TYK2, GGA1, HEXD, TJAP1, CXXC1, PTOV1, TUBGCP6, GIGYF1, RECQL5, PPIL2, TSC2, ENGASE, ZNF513, ZBTB48, MAN2C1, STX4, CLASRP, ZNF276, SNRNP70, PPP1R12C, PCED1A, ZNF335,
PILRB, SH2B1, NEIL1, TMEM175, PLA2G6, TMEM259, LZTR1, ZMIZ2, PPP6R2, SKIC2, DMAP1, CTDSP1, DUS1L, KAT2A, CROCC, RP11-514P8.6, PLXNB1, GAK, TSNARE1, RXRB, RUSF1, RHOT2, ATG4B, D2HGDH, JMJD7-PLA2G4B,
RNPEPL1, YJU2B, FAM229A, MAU2, LEMD2, INO80E, TRMT2A, SLC38A10, ULK3, TELO2, ARHGEF10L, NRBP2, AKAP8L, TAFAZZIN, FRS3, GPS1, ANO8, ZNF444, EML3, WASH2P, MIB2, GSDMD, NXF1, UCKL1, DENND4B,
FCSK, FBXL6, POLM, GRIPAP1, PCSK4, CC2D1A, ZFTRAF1, VPS16, IL11RA, CDK10, PRR14, NPEPL1, LCN12, ATG16L2, FASTK, TBC1D17, RING1, SLC12A9, RFNG, GLI4, PRPF40B, MBD6, INTS11, TBCD, FAAP100,
PLA2G4B, FAM193B, GOLGA8B, MLXIPL, TMEM94, ACADVL, PARP10, SCNN1D, STAT6, NISCH, SRRT, XAB2, NPIPA1, INPP5E, CDK5RAP3, LRCH4, NSUN5P1, KLHDC4, ZNF517, LRP5L, PAN2, TPCN1, CC2D1B, E4F1, CRIPAK,
RP11-274B21.3, TEPSIN, MEN1, RGL2, ZXDC, RNF207, PABPC1L, PIDD1, BICRA, CDK11A, LRRC75B, ZNF862, AMDHD2, TSPOAP1, DNAH1, UNK, CCHCR1, IGHMBP2, MED24, FBXW4, RAB11B, WDR97, RTEL1, FHIP2B, ATF6B,
AKT2, STRADA, GGA3, LMF2, MAPK8IP3, SH3GL1P3, CEP164, TAF1C, CIRBP, ANKRD23, TUT1, CRTC2, CPSF1, IDUA, SHC2, INO80B, PACS2, DHX16, ARHGEF1, AKAP17A, USP20, QRICH2, SLC27A3, ZNF212, LRRC45,
GOLGA2P5, METTL25B, SGSM3, ZNF219, EME2, SAFB2, KIFC2, PITPNM2, ZNF692, ZACN, SELENOO, CHRD, GBA2, CHKB-CPT1B, AHSA2P, BRF1, STPG3, DHX34, WASH6P, NPIPB11, PCYT2, CLCN7, ZNF362, SLC49A3, SEC31B,
TP53I13, PHLDB3, AP2A2, ACAD10, TLE5, USP19, CLSTN3, MCOLN1, AP5Z1, NPIPB3, ZFYVE19, GRK2, SPG7, SOX13, MZF1, SLC26A11, MAP3K11, CNOT3, RNF31, MTG1, ADCK5, PRKRIP1, CLDN15, EPN1, MBD1,
TOP3B, PRKD2, SPOUT1, CRY2, RGS14, ARHGAP33, FOXRED1, DXO, SLC19A1, ZNF512B, ABHD17A, TMEM150A, GTF2IP20, WDR6, GTF2IP13, RBM10, RP4-800G7.2, AUP1, NOXA1, MROH1, ZNF316, ZBTB17, ZNF767P, RTKN, SMO,
RFX1, CTBP1, NPIPB5, VAV2, LENG8, YJEFN3, EPS8L2, RTEL1-TNFRSF6B, ANKZF1, STK36, CPSF7, CHKB, LTBP3, APBA3, ZC3H3, FBF1, KLC4, SLC17A9, MAP2K7, CCDC61, SCRIB, FES, LMNTD2, PTPN23, TMCO6,
ARFGAP2, ARFRP1, MUS81, ARHGEF11, IRF3, REXO1, UBXN6, PLVAP, HDAC5, TNFRSF14, CAPN10, DGKQ, ZNF467, RASSF4, MYO18A, NDUFV1, ZNF783, KAT8, WASH3P, CSNK1D, ZNF251, RP11-231C14.4, WASH7P, GALT, TMEM63B
